# ZNF649 (zinc finger protein 649)

Organism: Homo sapiens
Source: ChEA3 tissue library, lymphatic
Content: genes co-expressed with the factor in samples of this tissue

Co-expressed genes (300):
ZNF468, ZNF426, RLIM, TBC1D32, TPM3P9, RP11-203I2.2, ZNF451, INO80D, GVQW1, NUP155, CTD-2206N4.4, AC004980.9, UTS2B, ZNF667, COG6, ZNF549, DUOX1, RP11-64D22.1, CDIN1, RP11-455G16.1, ERCC6, ZDBF2, CDKAL1, SACK1F, NRBF2P5,
TMEM67, CPLANE1, PSMA6P1, CTD-2331H12.8, ANKEF1, MKLN1, ANKRD36B, TSNAX-DISC1, ZBED6, SPATA2P1, ZNF257, RSU1P2, HELLS, ZNF599, TCERG1L, SCG3, PBOV1, GTF2IP11, CCDC144NL, FZD3, H4C12, SMIM18, POLA1, PCSK2, AMER2,
LINC03042, PGM5P2, UNC80, ATP1B1P1, RPL7P11, MCOLN3, CCP110, SPATA31G1, SEZ6, TAC3, POU5F1P4, OR4A14P, IGSF5, CEP170P1, FSIP2, STK33, AC021106.1, DOCK7, FAM228B, ZNF382, REPS1, TEKT2, CTD-2554C21.2, SPIN4, RP11-389C8.1,
FAXC, MTHFD2L, CH17-12M21.1, HNRNPA1P15, PRKG2, TMEM215, RP11-47I22.4, PHB1P5, RP11-74M13.4, TDRD5, HUS1, SERINC4, TRPM7, DPY19L2P1, CAVIN4, DPYSL5, ACOT11, TUBAP2, KIAA2012, PTPRQ, PCNPP5, LRRC10, DPY19L1P1, FLRT1, ANKRD36,
ASB11, MAEL, H3-4, ZNF91, ZPR1P1, MTCYBP32, PGAP1, SPHAR, POLR3DP1, ATF4P3, TTC21B, MYT1L, BRAFP1, STK32A, NUP62CL, EIF4BP2, ARID2, LMOD2, C10orf67, ADCYAP1, BEST2, POMK, FAM227A, SLC15A1, SLC47A2,
SSXP10, RP11-617J18.1, LDHAL6FP, IGFL4, NRXN1, ZNF676, FAM135B, ZZZ3, AHCYP4, UBN2, CHEK2P2, PCDHB12, FEM1A, HNRNPCP6, VWC2, RP11-240E2.2, RP11-79L9.2, ZNF28, RALGAPA1P1, RSPH3, ISL1, PCDH8, ZIM2, CD164L2, RP11-475E11.9,
SYT14, IPO9, RP1-179P9.3, TFF2, SNRPD2P1, KCNH6, ELOA3BP, RPS3AP34, APOBEC2, DPPA4, HSP90AA6P, RP11-404F10.6, CNPY1, ZMAT4, RP11-234A1.1, MED13, RO60, MC2R, RP11-522B15.6, RP11-160C18.2, DBF4P1, BCRP7, RP11-20I23.1, RP11-211A18.2, ZNF417,
PKMP1, FAM90A17, KLHL10, ESRRG, RP11-101E3.5, YWHAZP2, RP1-99E18.2, RP13-638C3.6, FDPSP2, VTI1BP4, PKIB, DNM1P46, AC145141.1, PANX3, MTND3P22, SINHCAFP2, FSIP1, CEACAMP10, CCNB3P1, USH1G, FHIP1A, SPATA46, POU1F1, LPO, ZNF536,
USP33, AC016734.2, RP11-697H10.1, YWHAZP4, PSAPL1, RP11-301G23.1, RP1-4G17.5, GRK7, DNAJB3P, BARHL1, DUX4L32, KSR2, NANOGP1, RP11-249L21.4, LRTM2, RP11-568G20.2, SSBP2, PRDX1P1, CHCHD2P6, RPL7P25, EZH2P1, CEP126, SALL3, KCNJ18, CTC-441N14.4,
SEMA3E, RP11-552O4.2, ACTBP11, RPL18AP15, XPOTP1, CICP9, RP11-656G20.1, CBLL2, AC092568.1, RP11-65E22.2, MTCO1P21, NEUROD4, OSBPL9P2, SOD2P1, HMGB1P46, KCNMB3P1, PTTG3P, CTC-575C13.4, UBE2V1P11, GAPDHP24, CLK2P1, ATOH1, DYNLL1P1, KCND2, RP11-311D14.1,
RP4-792G4.3, REXO1L6P, RPS3AP39, CEACAMP11, RP11-25J3.2, CSRNP3, MTND1P35, ADAM24P, SGO1P1, RP5-837M10.1, AKIRIN1P1, ZNF859P, SPDYE7P, MYO15A, VN1R69P, RP11-272P10.3, SCML2, YPEL5P3, CUL4AP1, SLC31A1P1, USH2A, SPMAP2, GRXCR1, RP11-321E2.7, AC136352.2,
C2orf69P3, RP3-454G6.2, FAM166AP2, AC004022.8, RP11-447H19.2, RP1-136J15.5, UNCX, SOX1, RRM2P3, ZNF479, SAGE2P, IYD, POU4F2, AL356806.3, HTR3B, RP11-321E2.9, LUZP4, IRX2, TPI1P1, RP11-369K16.1, RP11-551G24.3, RP3-481A17.1, RP11-321E2.8, TTC34, AC104131.1
